regulation of centrosome duplication (GO:0010824)
Caenorhabditis elegans, WormEnrichr library GO Biological Process AutoRIF

Set type: genes linked to the term through PubMed papers that mention both

Genes (9):
- gsp-1 (Serine/threonine-protein phosphatase PP1-alpha)
- gsp-2 (Serine/threonine-protein phosphatase PP1-beta)
- lin-23 (F-box domain-containing protein;F-box/WD repeat-containing protein lin-23)
- sds-22 (Protein phosphatase 1 regulatory subunit SDS22 homolog)
- spd-2 (Spindle-defective protein 2)
- szy-2 (Protein phosphatase inhibitor 2)
- szy-20 (SUZ domain-containing protein;Suppressor of zyg-1 protein 20)
- unc-75 (RRM domain-containing protein)
- zyg-1 (putative serine/threonine-protein kinase zyg-1)
